# MP:0003734 abnormal retinal inner plexiform layer morphology

Organism: Mus musculus
Source: Enrichr library MGI Mammalian Phenotype 2017
Set type: genes associated with a phenotype

Genes (12):
Agtpbp1, Cacna1f, Cacna2d4, Dscam, Dscaml1, Gphn, Irx6, Plxna2, Prdm13, Rorb, Rpl24, Sema6a
